Gene set: increased gastrointestinal stromal tumor incidence
Species: Mus musculus (genes given as human orthologs)
Database: Harmonizome dataset MPO Gene-Phenotype Associations
Description: higher than normal incidence of non-epithelial, mesenchymal tumors of the gastrointestinal tract, thought to originate from the interstitial cells of Cajal, the pacemaker cells that regulate peristalsis in the digestive tract; approximately 70% of GISTs develop in the stomach, 20% in the small intestine, and less than 10% in the esophagus, colon, and rectum; GISTs are tumors of connective tissue, i.e. sarcomas, account for 1-3% of all gastrointestinal malignancies in human, and are typically more cellular than other gastrointestinal sarcomas (Mammalian Phenotype Ontology, MP_0009515)
Link: http://www.informatics.jax.org/searches/Phat.cgi?id=MP:0009515
Set type: phenotype
Association: gene-phenotype associations from phenotyping studies of knockout mice
Measurement: association by various assays depending on phenotype

Genes (2):
- CDKN2A (cyclin dependent kinase inhibitor 2A)
- KIT (KIT proto-oncogene, receptor tyrosine kinase)
